# regulation of angiotensin metabolic process

Organism: Canis lupus familiaris
Source: Gene Ontology annotations
Aspect: biological process
Evidence codes: IEA electronic annotation

Any process that modulates the frequency, rate or extent of the chemical reactions and pathways involving angiotensin.

Genes annotated directly (1):
- ACE (angiotensin I converting enzyme): involved in, IEA

Identifier: GO:0060177
Synonyms: regulation of angiotensin metabolism
Parent terms: is a regulation of protein metabolic process
